Organism: Homo sapiens
Source: Harmonizome dataset GeneSigDB Published Gene Signatures
Set type: PubMedID
Association: gene-PubMedID associations by PubMedID of publication reporting gene signature
Measurement: association by data aggregation

Genes (163):
ATP2A3, CDKN1A, SOSTDC1, DISP1, ACO2, NR3C2, SLC16A9, HPGD, OSBPL7, FA2H, ACSS2, PIK3C2G, MT1E, MINDY1, CYP2C9, MACIR, UQCR10, SLC6A19, MEP1B, FMO4, HYAL1, XK, CAPN9, AKR1B10, CES3,
CHIA, STX12, FCGBP, FBP1, ADIRF, LDHD, PHLPP1, ACOT11, CRYL1, SMPD3, SAMM50, CYB5D2, ATP5MC3, SSTR1, CACFD1, C1orf115, SGK2, HADH, CHST5, GKN2, TSPAN1, MUC5AC, IGSF9, FUCA1, SIDT2,
MAOA, GSTA1, ZFYVE28, NGEF, LYPD6B, DCTN2, SLC25A20, DACH2, SUCLG2, CYP2S1, TMT1A, MSRA, EPHX2, SULT1C2, ABHD14B, DEFA5, FMO5, CHRNA7, SMIM5, KALRN, SIRT7, HMGCL, UPK3BL1, OTC, SCNN1B,
PRLR, COX4I1, PLLP, BTD, RNASE1, ADAMTS15, GLOD4, GKN1, ADTRP, ASCC2, IDNK, PAFAH2, ITPKA, RDH12, RETSAT, ATP5F1A, BCO1, HTR1E, LPAR5, PROM2, ZNF57, ACSF3, ACY3, NPY, B4GALNT3,
SELENBP1, ENTPD5, FBP2, MAL, COL4A6, ZDHHC3, AKR7A3, ALAD, ANXA10, MLYCD, MYO1A, CTSE, GCNT2, ALDOB, IL1R2, BLVRB, CHGA, CIDEC, CENPV, ABHD6, ASH2L, MAGI3, APOB, CAPN13, PLCXD1,
DGKD, SLC9A1, LHPP, COQ6, TMEM171, HERC3, EXOC6B, CYP3A4, ASPA, EEIG1, MMP28, KLF4, CES2, SULT1B1, INO80C, EPB41L4B, MRAP2, GNA11, ANG, CA9, TM6SF2, CYB5A, ZBTB7C, MPC1, SCIN,
ST6GALNAC1, PPP1R36, VSIG2, KRT20, BTNL3, ALDH3A1, CYP2C18, APOBEC1, AADAC, SLC45A3, RORC, CYP4F12, FRMD3

Set: 19306436-TableS2b
Study: PMID:19306436
Link: http://genesigdb.org/genesigdb/signaturedetail.jsp?signatureId=19306436-TableS2b
